Candida Elongation factor 2 (Candi EFT2)
Therapeutic Target Database, literature-reported target

Gene: Candi EFT2
Synonyms: EFT2; EF2
Class: Acid anhydrides hydrolase
Function: Catalyzes the GTP-dependent ribosomal translocation step during translation elongation. During this step, the ribosome changes from the pre-translocational (PRE) to the post- translocational (POST) state as the newly formed A-site-bound peptidyl-tRNA and P-site-bound deacylated tRNA move to the P and E sites, respectively. Catalyzes the coordinated movement of the two tRNA molecules, the mRNA and conformational changes in the ribosome.

Drugs by highest clinical status
Investigative: Adenosine-5-Diphosphoribose (inhibitor); Diphthamide (inhibitor); Guanosine-5'-Diphosphate (inhibitor)
